# centrosome localization

Organism: Dictyostelium discoideum
Source: Gene Ontology annotations
Aspect: biological process
Evidence codes: IBA biological aspect of ancestor; IDA direct assay; IMP mutant phenotype

Any process in which a centrosome is transported to, and/or maintained in, a specific location within the cell.

Genes annotated directly (8):
- aarA (hypothetical protein): acts upstream of or within, IMP PMID:21393547
- aurK (Aurora family protein kinase): involved in, IDA (part of mitotic metaphase) PMID:39329697
- DDB_G0270446 (hypothetical protein): involved in, IBA
- DDB_G0289429 (hypothetical protein): involved in, IMP PMID:22090348
- lis1 (WD40 repeat-containing protein): involved in, IMP PMID:15800059
- nudE (Lis-interacting protein): involved in, IBA
- sun1 (SUN domain-containing protein 1): involved in, IMP PMID:18266910; IMP PMID:19632001
- vinA (vinculin A): acts upstream of or within, IMP PMID:21393547

Further genes annotated to more specific terms (1):
kif9

Identifier: GO:0051642
Synonyms: centrosome localisation; establishment and maintenance of centrosome localization
Parent terms: is a microtubule organizing center localization
Child terms with annotated genes: maintenance of centrosome location (1)
